# carnitine O-octanoyltransferase activity

Organism: Homo sapiens
Source: Gene Ontology annotations
Aspect: molecular function
Evidence codes: EXP inferred from experiment; IBA biological aspect of ancestor; IDA direct assay; IEA electronic annotation

Catalysis of the reaction: (R)-carnitine + octanoyl-CoA = CoA + O-octanoyl-(R)-carnitine.

Genes annotated directly (3):
- CPT2 (carnitine palmitoyltransferase 2): enables, EXP PMID:20538056; IEA
- CRAT (carnitine O-acetyltransferase): enables, EXP PMID:23485643; IEA
- CROT (carnitine O-octanoyltransferase): enables, EXP PMID:10486279; IDA (occurs in skin fibroblast) PMID:10486279; IDA PMID:21619872; IEA; 1 more

Identifier: GO:0008458
Parent terms: is a carnitine O-acyltransferase activity
